Organism: Caenorhabditis elegans
Source: Alliance of Genome Resources curated wild-type expression

Genes expressed here (21):
- alx-1 (Apoptosis-linked gene 2-interacting protein X 1): (Nematoda Life Stage, in situ reporter) PMID:16236769
- chw-1 (CHp/Wrch Rho-like protein homolog): (L3 larva Ce, in situ reporter) PMID:26208319; (L4 larva Ce, in situ reporter) PMID:26208319
- cki-2 (Cyclin-dependent kinase inhibitor domain-containing protein): (Nematoda Life Stage, in situ reporter) PMID:19597327
- daf-12 (Nuclear hormone receptor HR3;Nuclear hormone receptor family member daf-12): (Nematoda Life Stage, in situ reporter) PMID:10859169
- ddb-1 (DNA damage-binding protein 1): (Nematoda Life Stage, in situ reporter) PMID:17145765
- ect-2 (Protein ECT2): (Nematoda Life Stage, in situ reporter) PMID:16170304
- eff-1 (Protein kinase domain-containing protein): (Nematoda Life Stage, in situ reporter) PMID:12502736
- egl-18 (Putative transcription factor egl-18): (Nematoda Life Stage, in situ reporter) PMID:14975731; (Nematoda Life Stage, in situ reporter) PMID:12399309
- eor-1 (C2H2-type domain-containing protein;Zinc finger protein): (Nematoda Life Stage, in situ reporter) PMID:12130541
- eor-2 (EOR-2): (Nematoda Life Stage, in situ reporter) PMID:12130541
- eps-8 (SAM domain-containing protein;SH3 domain-containing protein): (Nematoda Life Stage, in situ reporter) PMID:16688213
- let-765 (Protein strawberry notch homolog): (Nematoda Life Stage, in situ reporter) PMID:20230814
- lin-12 (lin-12/Notch intracellular domain): (Nematoda Life Stage, in situ reporter) PMID:8647389; (Nematoda Life Stage, in situ reporter) PMID:9671583
- lin-36 (Protein lin-36): (Nematoda Life Stage, in situ reporter) PMID:10393123
- nlp-26 (Neuropeptide-Like Protein): (L2 larva Ce, in situ reporter) PMID:32439759; (L3 larva Ce, in situ reporter) PMID:32439759
- plx-1 (Sema domain-containing protein): (Nematoda Life Stage, in situ reporter) PMID:15936335; (Nematoda Life Stage, in situ reporter) PMID:11959816
- sel-2 (Putative neurobeachin homolog): (Nematoda Life Stage, in situ reporter) PMID:17215302
- smp-1 (Sema domain-containing protein;Semaphorin-1A): (Nematoda Life Stage, in situ reporter) PMID:15936335
- sur-2 (Mediator of RNA polymerase II transcription subunit 23): (Nematoda Life Stage, in situ reporter) PMID:7557379
- vang-1 (Vang-like protein): (Nematoda Life Stage, in situ reporter) PMID:18724937
- vav-1 (Protein vav;Protein vav-1): (Nematoda Life Stage, in situ reporter) PMID:16239437

Structure: P3.pa
Anterior daughter cell of P3.p, fuses into postembryonic large hypodermal syncytium in hermaphrodite.
Identifier: WBbt:0004155
Parent terms: is a hyp7 precursor cell
